Organism: Rattus norvegicus
Source: Gene Ontology annotations
Aspect: biological process
Evidence codes: ISO sequence orthology

Genes annotated directly (1):
- Aldh1a3 (aldehyde dehydrogenase 1 family, member A3): involved in, ISO

Genes annotated directly: acts upstream of or within, ISO (4):
Rarg, Sox9, Fgf10, Abcg2

GO term: Harderian gland development
The process whose specific outcome is the progression of the Harderian gland over time, from its formation to the mature structure. The Harderian gland is an anterior orbital structure usually associated with the nictitating membrane, and produces and secretes a variety of substances to the eye, depending upon the species.
Identifier: GO:0070384
Parent terms: is a gland development
